Cell type: Cancer cell, Lymph node, Hodgkin Lymphoma
Species: Homo sapiens
Database: CellMarker 2.0
Cell Ontology: CL:0001064
Papers: Hodgkin lymphoma. Nature reviews. Disease primers 2020 (PMID 32703953)
Tissue: Lymph node
Condition: Hodgkin Lymphoma

Marker genes (15):
- B3GAT1 (beta-1,3-glucuronyltransferase 1): reported as CD57; review (PMID 32703953)
- CD3: review (PMID 32703953)
- CD79A (CD79a molecule): review (PMID 32703953)
- CR2 (complement C3d receptor 2): reported as CD21; review (PMID 32703953)
- EBER: review (PMID 32703953)
- FUT4 (fucosyltransferase 4): reported as CD15; review (PMID 32703953)
- IgD: review (PMID 32703953)
- MS4A1 (membrane spanning 4-domains A1): reported as CD20; review (PMID 32703953)
- PAX5 (paired box 5): review (PMID 32703953)
- PDCD1 (programmed cell death 1): reported as PD1; review (PMID 32703953)
- PDLIM7 (PDZ and LIM domain 7): reported as LMP1; review (PMID 32703953)
- POU2AF1 (POU class 2 homeobox associating factor 1): reported as BOB1; review (PMID 32703953)
- PTPRC (protein tyrosine phosphatase receptor type C): reported as CD45; review (PMID 32703953)
- SLC22A2 (solute carrier family 22 member 2): reported as OCT2; review (PMID 32703953)
- TNFRSF8 (TNF receptor superfamily member 8): reported as CD30; review (PMID 32703953)
